Set: hsa-miR-4774-5p
Species: Homo sapiens
Database: Harmonizome dataset TargetScan Predicted Conserved microRNA Targets
Link: http://www.targetscan.org/cgi-bin/targetscan/vert_70/targetscan.cgi?mirg=hsa-miR-4774-5p
Set type: microRNA
Association: target gene-microRNA associations predicted using conserved miRNA seed sequences
Measurement: association by computational motif search

Genes (136):
- JAKMIP3 (Janus kinase and microtubule interacting protein 3)
- UBE2D1 (ubiquitin conjugating enzyme E2 D1)
- ASF1A (anti-silencing function 1A histone chaperone)
- NRP2 (neuropilin 2)
- SWAP70 (switching B cell complex subunit SWAP70)
- DYNLL1 (dynein light chain LC8-type 1)
- UQCRB (ubiquinol-cytochrome c reductase binding protein)
- EMX2 (empty spiracles homeobox 2)
- METAP2 (methionyl aminopeptidase 2)
- SETD7 (SET domain containing 7, histone lysine methyltransferase)
- CPSF7 (cleavage and polyadenylation specific factor 7)
- PCDH11Y (protocadherin 11 Y-linked)
- ATL2 (atlastin GTPase 2)
- ARHGAP21 (Rho GTPase activating protein 21)
- ABCD2 (ATP binding cassette subfamily D member 2)
- NFAT5 (nuclear factor of activated T cells 5)
- CPEB4 (cytoplasmic polyadenylation element binding protein 4)
- SLC35F3 (solute carrier family 35 member F3)
- PPP2R2C (protein phosphatase 2 regulatory subunit Bgamma)
- CCND1 (cyclin D1)
- SERPINB13 (serpin family B member 13)
- EN2 (engrailed homeobox 2)
- ILF3 (interleukin enhancer binding factor 3)
- DEK (DEK proto-oncogene)
- RAB1A (RAB1A, member RAS oncogene family)
- NNAT (neuronatin)
- SYT1 (synaptotagmin 1)
- USP48 (ubiquitin specific peptidase 48)
- POPDC1 (popeye domain cAMP effector 1)
- ATXN1 (ataxin 1)
- TLCD5 (TLC domain containing 5)
- SLC9A6 (solute carrier family 9 member A6)
- LAPTM4A (lysosomal protein transmembrane 4 alpha)
- GNG12 (G protein subunit gamma 12)
- TOX (thymocyte selection associated high mobility group box)
- SASH1 (SAM and SH3 domain containing 1)
- NHERF2 (NHERF family PDZ scaffold protein 2)
- RIT1 (Ras like without CAAX 1)
- ANKRD28 (ankyrin repeat domain 28)
- DRD2 (dopamine receptor D2)
- ENPEP (glutamyl aminopeptidase)
- RNF2 (ring finger protein 2)
- AKIRIN2 (akirin 2)
- OAF (out at first homolog)
- ESCO1 (establishment of sister chromatid cohesion N-acetyltransferase 1)
- CTNND2 (catenin delta 2)
- HIF1A (hypoxia inducible factor 1 subunit alpha)
- GTF2I (general transcription factor IIi)
- SH3GLB1 (SH3 domain containing GRB2 like, endophilin B1)
- CEP20 (centrosomal protein 20)
- PDIA3 (protein disulfide isomerase family A member 3)
- ITGB3BP (integrin subunit beta 3 binding protein)
- RNF38 (ring finger protein 38)
- KCTD20 (potassium channel tetramerization domain containing 20)
- TANC1 (tetratricopeptide repeat, ankyrin repeat and coiled-coil containing 1)
- STRBP (spermatid perinuclear RNA binding protein)
- PHF2 (PHD finger protein 2)
- SFRP1 (secreted frizzled related protein 1)
- RAB14 (RAB14, member RAS oncogene family)
- CDH2 (cadherin 2)
- DESI1 (desumoylating isopeptidase 1)
- CALN1 (calneuron 1)
- CAPRIN1 (cell cycle associated protein 1)
- BHLHE41 (basic helix-loop-helix family member e41)
- SNAP25 (synaptosome associated protein 25)
- SOX11 (SRY-box transcription factor 11)
- EWSR1 (EWS RNA binding protein 1)
- PPIP5K1 (diphosphoinositol pentakisphosphate kinase 1)
- TGFBR1 (transforming growth factor beta receptor 1)
- H2AX (H2A.X variant histone)
- FBXO32 (F-box protein 32)
- CCDC43 (coiled-coil domain containing 43)
- PTPN11 (protein tyrosine phosphatase non-receptor type 11)
- ACVR2B (activin A receptor type 2B)
- HERC4 (HECT and RLD domain containing E3 ubiquitin protein ligase 4)
- ELF2 (E74 like ETS transcription factor 2)
- FBXW2 (F-box and WD repeat domain containing 2)
- RAPGEF5 (Rap guanine nucleotide exchange factor 5)
- PPP1R17 (protein phosphatase 1 regulatory subunit 17)
- TNRC6B (trinucleotide repeat containing adaptor 6B)
- NDN (necdin, MAGE family member)
- ARID5B (AT-rich interaction domain 5B)
- SLC25A23 (solute carrier family 25 member 23)
- KLHL15 (kelch like family member 15)
- NTN1 (netrin 1)
- SETBP1 (SET binding protein 1)
- MUC21 (mucin 21, cell surface associated)
- HLF (HLF transcription factor, PAR bZIP family member)
- FGF14 (fibroblast growth factor 14)
- HELZ (helicase with zinc finger)
- SMCHD1 (structural maintenance of chromosomes flexible hinge domain containing 1)
- PPFIBP1 (PPFIB scaffold protein 1)
- ESPN (espin)
- SSR1 (signal sequence receptor subunit 1)
- MAPK6 (mitogen-activated protein kinase 6)
- ARL5B (ARF like GTPase 5B)
- ZNF608 (zinc finger protein 608)
- CBL (Cbl proto-oncogene)
- EBF3 (EBF transcription factor 3)
- PEX19 (peroxisomal biogenesis factor 19)
- USP12 (ubiquitin specific peptidase 12)
- TMEM164 (transmembrane protein 164)
- KIF3A (kinesin family member 3A)
- AGFG2 (ArfGAP with FG repeats 2)
- FOXP2 (forkhead box P2)
- UBA6 (ubiquitin like modifier activating enzyme 6)
- DNM3 (dynamin 3)
- MINK1 (misshapen like kinase 1)
- VEZF1 (vascular endothelial zinc finger 1)
- SPRY3 (sprouty RTK signaling antagonist 3)
- GOLGA7B (golgin A7 family member B)
- NOL4L (nucleolar protein 4 like)
- PPM1A (protein phosphatase, Mg2+/Mn2+ dependent 1A)
- CHRDL1 (chordin like 1)
- FGFR1 (fibroblast growth factor receptor 1)
- GABRG1 (gamma-aminobutyric acid type A receptor subunit gamma1)
- KCMF1 (potassium channel modulatory factor 1)
- ZFX (zinc finger protein X-linked)
- TLE3 (TLE family member 3, transcriptional corepressor)
- CCNT2 (cyclin T2)
- GRM5 (glutamate metabotropic receptor 5)
- MCTS1 (MCTS1 re-initiation and release factor)
- BTBD7 (BTB domain containing 7)
- SHC3 (SHC adaptor protein 3)
- HAP1 (huntingtin associated protein 1)
- SMARCA5 (SNF2 related chromatin remodeling ATPase 5)
- ICE2 (interactor of little elongation complex ELL subunit 2)
- PRTG (protogenin)
- ESR1 (estrogen receptor 1)
- KPNA4 (karyopherin subunit alpha 4)
- KLF12 (KLF transcription factor 12)
- FRMD4A (FERM domain containing 4A)
- NFIA (nuclear factor I A)
- MED1 (mediator complex subunit 1)
- RLIM (ring finger protein, LIM domain interacting)
- EREG (epiregulin)
